Organism: Macaca mulatta
Source: Gene Ontology annotations
Aspect: biological process
Evidence codes: IEA electronic annotation

Genes annotated directly (2):
- GMFB (glia maturation factor beta): involved in, IEA
- GMFG (glia maturation factor gamma): involved in, IEA

GO term: actin filament debranching
An actin filament severing process that results in the removal of actin filament branches specifically at the branch points.
Identifier: GO:0071846
Parent terms: is a actin filament severing
